cfa-miR-130b
Canis lupus familiaris, miRDB v6.0

Method: targets predicted by MirTarget, scored from 50 to 100; a score above 80 is most likely real

Predicted targets, score 80 to 90 (65):
ABCE1, ADAMTS20, AGO1, ANKIB1, ARHGAP12, ATG16L1, ATP6V1B2, BAG5, BLCAP, C28H10orf88, CAMTA1, CD36, CLCN3, CLCN5, CNOT7, CTNNA3, EPC2, FOSL1, FOSL2, FOXF2, G0S2, ING2, JARID2, KIAA1191, KLF3,
LARP4, LDLR, LMLN, LOC100685822, LOC482454, LRP8, MB21D2, MBNL1, MET, MFSD6, MLLT6, NEK1, NSD3, OTUD3, PAK6, PDK1, PPARG, PTP4A1, PXK, RBBP8, RFX2, RNF216, RTCA, SLFN14, SMARCD2,
SRSF2, SYT6, TANC2, THOP1, THSD7A, TLCD3A, TOGARAM1, UBL3, UBXN2B, VPS37A, WDFY3, WEE1, WNK1, WNT2B, ZFYVE9

Predicted targets, score 90 to 100 (48):
- RAP2C (RAP2C, member of RAS oncogene family)
- APPL1 (adaptor protein, phosphotyrosine interacting with PH domain and leucine zipper 1)
- SLAIN1 (SLAIN motif family member 1)
- DDHD2 (DDHD domain containing 2)
- SYBU (syntabulin)
- MID1IP1 (MID1 interacting protein 1)
- PCSK2 (proprotein convertase subtilisin/kexin type 2)
- SERINC3 (serine incorporator 3)
- DGKE (diacylglycerol kinase epsilon)
- CCDC126 (coiled-coil domain containing 126)
- MPHOSPH9 (M-phase phosphoprotein 9)
- SLMAP (sarcolemma associated protein)
- INSIG1 (insulin induced gene 1)
- TAPT1 (transmembrane anterior posterior transformation 1)
- HHIP (hedgehog interacting protein)
- PDLIM4 (PDZ and LIM domain 4)
- CEP170 (centrosomal protein 170)
- GJA1 (gap junction protein alpha 1)
- STIM2 (stromal interaction molecule 2)
- RNF38 (ring finger protein 38)
- STX7 (syntaxin 7)
- SNX2 (sorting nexin 2)
- TBL1XR1 (TBL1X/Y related 1)
- MYBL1 (MYB proto-oncogene like 1)
- ST18 (ST18 C2H2C-type zinc finger transcription factor)
- CPEB1 (cytoplasmic polyadenylation element binding protein 1)
- CFL2 (cofilin 2)
- SEL1L3 (SEL1L family member 3)
- SH3D19 (SH3 domain containing 19)
- ABRAXAS2 (abraxas 2, BRISC complex subunit)
- JADE1 (jade family PHD finger 1)
- ULK2 (unc-51 like autophagy activating kinase 2)
- PAN3 (poly(A) specific ribonuclease subunit PAN3)
- LONRF3 (LON peptidase N-terminal domain and ring finger 3)
- ACSL4 (acyl-CoA synthetase long chain family member 4)
- ZBTB4 (zinc finger and BTB domain containing 4)
- CD302 (CD302 molecule)
- PRUNE2 (prune homolog 2 with BCH domain)
- SLC6A6 (solute carrier family 6 member 6)
- DDX6 (DEAD-box helicase 6)
- PURA (purine rich element binding protein A)
- DCBLD2 (discoidin, CUB and LCCL domain containing 2)
- ENPP5 (ectonucleotide pyrophosphatase/phosphodiesterase family member 5)
- ACVR1 (activin A receptor type 1)
- ACBD5 (acyl-CoA binding domain containing 5)
- FMR1 (Fragile X messenger ribonucleoprotein 1)
- RFX7 (regulatory factor X7)
- LDAF1 (lipid droplet assembly factor 1)

Transcript models since retired from RefSeq, score 80 or more (249):
XM_003433309, XM_003434127, XM_003640029, XM_003640232, XM_005615833, XM_005616776, XM_005616777, XM_005616979, XM_005616980, XM_005617273, XM_005617274, XM_005617835, XM_005617876, XM_005617877, XM_005618387, XM_005618389, XM_005618554, XM_005618648, XM_005619519, XM_005619520, XM_005619521, XM_005619522, XM_005619523, XM_005619524, XM_005620447,
XM_005620448, XM_005621830, XM_005621834, XM_005621835, XM_005621871, XM_005622216, XM_005622217, XM_005622630, XM_005623379, XM_005624234, XM_005624236, XM_005624237, XM_005624238, XM_005625130, XM_005625992, XM_005626810, XM_005626811, XM_005626812, XM_005626815, XM_005626816, XM_005627415, XM_005628215, XM_005628218, XM_005628505, XM_005628506,
XM_005629495, XM_005629496, XM_005629935, XM_005630639, XM_005630655, XM_005630656, XM_005630887, XM_005630888, XM_005630889, XM_005630890, XM_005630891, XM_005630892, XM_005630893, XM_005631051, XM_005631052, XM_005631305, XM_005631807, XM_005631982, XM_005632011, XM_005632012, XM_005632013, XM_005632014, XM_005632994, XM_005633766, XM_005634003,
XM_005634577, XM_005634579, XM_005634581, XM_005634582, XM_005634583, XM_005634584, XM_005634585, XM_005634586, XM_005634848, XM_005636171, XM_005637356, XM_005637761, XM_005637968, XM_005638026, XM_005638236, XM_005639335, XM_005639941, XM_005640195, XM_005640228, XM_005640381, XM_005641246, XM_005641352, XM_005641353, XM_005641817, XM_014106386,
XM_014106546, XM_014106856, XM_014106889, XM_014107565, XM_014107566, XM_014107909, XM_014107910, XM_014107911, XM_014108291, XM_014108325, XM_014108326, XM_014108327, XM_014108328, XM_014108329, XM_014108330, XM_014108331, XM_014108332, XM_014108333, XM_014108334, XM_014108335, XM_014108339, XM_014108340, XM_014108342, XM_014108345, XM_014108419,
XM_014109254, XM_014109255, XM_014109256, XM_014109257, XM_014109258, XM_014109259, XM_014109262, XM_014109263, XM_014109582, XM_014110064, XM_014110380, XM_014110382, XM_014110455, XM_014110568, XM_014110980, XM_014111561, XM_014111758, XM_014112455, XM_014112459, XM_014112648, XM_014112654, XM_014113199, XM_014113280, XM_014113708, XM_014113775,
XM_014113776, XM_014113891, XM_014113893, XM_014113895, XM_014114195, XM_014114309, XM_014114574, XM_014114774, XM_014114775, XM_014114776, XM_014114777, XM_014114778, XM_014114804, XM_014114958, XM_014114959, XM_014115029, XM_014115237, XM_014115238, XM_014115239, XM_014115243, XM_014115244, XM_014115698, XM_014116166, XM_014116396, XM_014116403,
XM_014117461, XM_014117462, XM_014117503, XM_014117504, XM_014117678, XM_014117861, XM_014117980, XM_014118210, XM_014118487, XM_014118814, XM_014118815, XM_014118816, XM_014118817, XM_014118818, XM_014118819, XM_014118936, XM_014119169, XM_014119389, XM_014119390, XM_014119392, XM_014119401, XM_014119546, XM_014119551, XM_014119552, XM_014120099,
XM_014120136, XM_014120421, XM_014120427, XM_014120704, XM_014120706, XM_014120707, XM_014120708, XM_014120730, XM_014120864, XM_014120865, XM_014120873, XM_014121411, XM_014121436, XM_014121437, XM_014121543, XM_014121701, XM_014121702, XM_014121919, XM_014121920, XM_014122058, XM_014122059, XM_014122060, XM_014122062, XM_014122063, XM_014122065,
XM_014122066, XM_014122067, XM_014122068, XM_014122072, XM_014122073, XM_014122074, XM_014122210, XM_014122827, XM_532310, XM_534280, XM_535606, XM_536035, XM_536887, XM_538509, XM_545071, XM_545567, XM_547247, XM_549615, XM_844926, XM_845104, XM_850902, XM_857127, XM_861130, XM_861842
